Organism: Homo sapiens
Source: Enrichr library lncHUB lncRNA Co-Expression
Set type: genes whose expression correlates most with the named gene across public RNA-seq samples
Resource: https://amp.pharm.mssm.edu/lnchub/

Genes (100):
PDK2 PGBD4 RAB37 DELE1 TEX52 RNF5 TAS2R10 ST3GAL2 TSPAN32 RNF44 FAM117A CYFIP2 FBXL17 KDM3B BLOC1S5 TRIM41 CCDC200 KLHL14 LYL1 LINGO3 HOXD3 MSI2 ZNF70 RETREG2 ZNF346
FIGNL2 ANKRD33B PTCD2 CYB5R5 KIAA1191 DUSP28 RBM22 CXXC5 SYNGAP1 DOCK8 SPATA25 CNOT4 ZXDA SPNS3 ZNF618 ZNF439 CARF MBLAC2 CAT C11orf21 C20orf203 TTC24 SPN TBC1D9B VPS26C
MLYCD KRABD2 MAN2A2 LYPD1 TBC1D5 USP30 CBY3 NFE2 HOXD4 ZNF429 SLC3A1 ZNF512 SLC35E2A CCDC27 PGPEP1 TMLHE SPON1 SNX29 LDB1 ZNF671 ZNF382 ZBTB46 SEPTIN6 HDAC6 TSSK4
TEX22 ZNF250 P2RY8 BBS1 C2orf42 UNC119B MECP2 SPDYE3 GVQW3 ZNF660 ZNF619 FAM186B WT1 SORL1 PCBD2 SLC35G6 TAS2R14 POU3F3 ZMYM3 TFEC ARHGEF17 DOK5 GIT2 TMEM106A LYRM7

Gene set: CXXC5-AS1
